Organism: Xenopus tropicalis
Source: Gene Ontology annotations
Aspect: biological process
Evidence codes: ISS sequence or structural similarity

Genes annotated directly (1):
- clp1 (cleavage factor polyribonucleotide kinase subunit 1): acts upstream of or within, ISS

Further genes annotated to more specific terms (3):
- sez6l2 (seizure related 6 homolog like 2)
- agtpbp1 (ATP/GTP binding carboxypeptidase 1)
- sez6l (seizure related 6 homolog-like)

GO term: cerebellar cortex development
The process whose specific outcome is the progression of the cerebellar cortex over time, from its formation to the mature structure. The cerebellar cortex is a thin mantle of gray matter that covers the surface of each cerebral hemisphere. It has a characteristic morphology with convolutions (gyri) and crevices (sulci) that have specific functions. Six layers of nerve cells and the nerve pathways that connect them comprise the cerebellar cortex. Together, these regions are responsible for the processes of conscious thought, perception, emotion and memory as well as advanced motor function.
Identifier: GO:0021695
Parent terms: is a animal gross anatomical part developmental process; part of cerebellum development
Child terms with annotated genes: cerebellar Purkinje cell layer development (3); cerebellar cortex morphogenesis (1)
